Organism: Mus musculus
Source: Mouse Genome Informatics, Mammalian Phenotype annotations of single-gene genotypes

Genes whose perturbation gives this phenotype (1):
- Sox3 (SRY (sex determining region Y)-box 3): Sox3<tm1Pqt>/Y PMID:23505376

Further genes annotated to more specific terms (3):
- Hesx1 (homeobox gene expressed in ES cells)
- Nkx2-1 (NK2 homeobox 1)
- Nog (noggin)

Phenotype: abnormal pituitary infundibular stalk morphology
any structural anomaly of the apical portion of the tubular structure extending from the hypothalamus to the posterior lobe of the pituitary gland
Identifier: MP:0009463
Synonyms: abnormal hypophyseal stalk; abnormal infundibular stem morphology; abnormal pituitary infundibulum; abnormal pituitary stalk morphology
Parent terms: is a abnormal neurohypophysis morphology
Child terms with annotated genes: absent pituitary infundibular stalk (4)
